Organism: Homo sapiens
Source: Harmonizome dataset GeneRIF Biological Term Annotations
Set type: biological term
Association: gene-biological term associations from literature-supported statements describing functions of genes
Measurement: association by literature curation

Genes (21):
MYH13, ACTC1, KANK1, TUBB3, SSPN, PDCD1, TUBB2B, PROM1, MMP2, TIMP1, KIF21A, TIMP2, OPA1, ZNF469, LMOD1, PHOX2A, MYH7B, EGFR, MYH15, TRPA1, TSHR

Gene list: extraocular
